# StemCell_Komor05_21genes_GranulopoieticDifferentiation

Organism: Homo sapiens
Source: GeneSigDB
Tissue: Stem Cell
Study organism: Human
Platform: affy_U133A
Source paper: PMID 15955831, SuppTable31

SuppTable 3. Genes continuously regulated during granulopoietic differentiation with continuously increasing expression

Genes (20):
LPAR1 OGFR STAC CLEC4A CD300A NRP1 VSIG4 FKBP9 FCGR2B KCNMA1 PGK1 FKBP15 HSPA6 EPAS1 DSC2 PTAFR CD86 CD101 CISH SLC7A11
